Organism: Homo sapiens
Source: GenCC gene-disease validity submissions

Genes (9):
- GINS4 (GINS complex subunit 4): moderate (autosomal recessive, ClinGen) PMID:36345943 PMID:40510848
- IL7 (interleukin 7): strong (autosomal recessive, PanelApp Australia) PMID:39352394
- ICOSLG (inducible T cell costimulator ligand): moderate (autosomal recessive, ClinGen) PMID:12833154 PMID:30498080
- SLC19A1 (solute carrier family 19 member 1): moderate (autosomal recessive, PanelApp Australia) PMID:32276275
- POLE2 (DNA polymerase epsilon 2, accessory subunit): limited (autosomal recessive, PanelApp Australia) PMID:26365386
- CRACR2A (calcium release activated channel regulator 2A): limited (autosomal recessive, ClinGen) PMID:27016526 PMID:29987160
- ITPR3 (inositol 1,4,5-trisphosphate receptor type 3): strong (autosomal dominant, PanelApp Australia) PMID:24627108 PMID:32949214; strong (autosomal recessive, PanelApp Australia) PMID:24627108 PMID:32949214
- ERBIN (erbb2 interacting protein): moderate (autosomal dominant, PanelApp Australia) PMID:28126831
- IRF4 (interferon regulatory factor 4): definitive (autosomal dominant, ClinGen) PMID:8999800 PMID:23926303; limited (autosomal dominant, PanelApp Australia) PMID:29408330 PMID:29537367; strong (autosomal recessive, PanelApp Australia) PMID:29408330 PMID:29537367

Disease: combined immunodeficiency
Identifier: MONDO:0015131
